Transcription factor: M1BP (Motif 1 Binding Protein)
Species: Drosophila melanogaster
Database: TransmiR v3, ChIP-seq

Level 1: binding at a predicted promoter (126):
dme-mir-276a dme-mir-281-1 dme-mir-125 dme-mir-9379 dme-mir-2a-1 dme-mir-279 dme-mir-92b dme-mir-4952 dme-mir-970 dme-mir-3643 dme-mir-9380 dme-mir-281-2 dme-mir-2494 dme-mir-9382 dme-mir-4965 dme-mir-4961 dme-mir-980 dme-mir-4984 dme-mir-2535b dme-mir-4919 dme-mir-9374 dme-mir-2b-2 dme-mir-11182 dme-mir-2b-1 dme-mir-9377
dme-mir-1016 dme-mir-982 dme-mir-2495 dme-bantam dme-mir-9370 dme-mir-992 dme-mir-4910 dme-let-7 dme-mir-2501 dme-mir-7 dme-mir-2498 dme-mir-1015 dme-mir-4964 dme-mir-4948 dme-mir-3644 dme-mir-4974 dme-mir-4970 dme-mir-304 dme-mir-4978 dme-mir-1003 dme-mir-2283 dme-mir-4940 dme-mir-4956 dme-mir-3641 dme-mir-4987
dme-mir-1013 dme-mir-2496 dme-mir-966 dme-mir-190 dme-mir-1006 dme-mir-995 dme-mir-318 dme-mir-375 dme-mir-4977 dme-mir-2489 dme-mir-967 dme-mir-4971 dme-mir-4918 dme-mir-4967 dme-mir-1008 dme-mir-4954 dme-mir-4980 dme-mir-312 dme-mir-4962 dme-mir-1007 dme-mir-9b dme-mir-311 dme-mir-313 dme-mir-1001 dme-mir-4960
dme-mir-1012 dme-mir-9375 dme-mir-994 dme-mir-4942 dme-mir-989 dme-mir-2493 dme-mir-2a-2 dme-mir-991 dme-mir-10 dme-mir-9c dme-mir-9384 dme-mir-11 dme-mir-4957 dme-mir-988 dme-mir-308 dme-mir-100 dme-mir-9381 dme-mir-79 dme-mir-998 dme-mir-275 dme-mir-315 dme-mir-33 dme-mir-9372 dme-mir-4951 dme-mir-999
dme-mir-4912 dme-mir-996 dme-mir-2492 dme-mir-965 dme-mir-303 dme-mir-2500 dme-mir-4968 dme-mir-1010 dme-mir-3642 dme-mir-310 dme-mir-2282 dme-mir-4949 dme-mir-305 dme-mir-4981 dme-mir-4969 dme-mir-4913 dme-mir-306 dme-mir-92a dme-mir-193 dme-mir-283 dme-mir-4972 dme-mir-12 dme-mir-1009 dme-mir-13b-2 dme-mir-4953
dme-mir-10404
